Relations of Homo sapiens PPFIBP2 in curated interaction databases, through Pathway Commons

PPFIBP2 interacts with API5 (BioGRID) [PMID 27684187]; APP (BioGRID) [PMID 21244100, 21832049]; C14orf93 (BioGRID) [PMID 33961781]; CCR1 (BioGRID) [PMID 33961781]; CLK1 (BioGRID) [PMID 26167880]; CRK (IntAct/BioGRID) [PMID 10688190, 19447967, 26871637, 33961781]; CRKL (BioGRID) [PMID 21988832]; DTNB (IntAct/BioGRID/HPRD) [PMID 16189514]; H2BC9 (IntAct/BioGRID) [PMID 30021884]; HNRNPL (BioGRID) [PMID 28611215]; HRAS (BioGRID) [PMID 30639242]; HSF2 (BioGRID) [PMID 33961781]; HSF4 (IntAct/BioGRID) [PMID 32296183]; KANK1 (BioGRID) [PMID 33961781]; KRAS (BioGRID) [PMID 30639242]; LAMP1 (IntAct/BioGRID) [PMID 29568061]; MIA3 (BioGRID) [PMID 33961781]; NRAS (BioGRID) [PMID 30639242]; NTRK1 (IntAct/BioGRID) [PMID 35384245]; PPFIA1 (BioGRID/HPRD) [PMID 9624153]; PPFIA2 (BioGRID/HPRD) [PMID 9624153]; PPFIA3 (HPRD) [PMID 9624153]; PPFIBP1 (BioGRID) [PMID 33961781]; PRNP (IntAct/BioGRID) [PMID 18482256]; PSMD14 (BioGRID) [PMID 30745168].
PPFIBP2 interacts with PTPRC (HPRD) [PMID 9624153]; RASEF (BioGRID) [PMID 33961781]; RIGI (BioGRID) [PMID 32513696]; RTL6 (BioGRID) [PMID 33961781]; SFN (IntAct/BioGRID) [PMID 15778465]; SNAP29 (BioGRID) [PMID 33961781]; SOX2 (BioGRID) [PMID 34732716]; SPECC1L (BioGRID) [PMID 33961781]; TRIM67 (BioGRID) [PMID 36215168]; TRIP4 (BioGRID) [PMID 27684187]; TSG101 (IntAct/BioGRID/HPRD) [PMID 16189514]; VIM (IntAct/BioGRID) [PMID 30021884]; YWHAE (BioGRID) [PMID 35271311]; YWHAG (IntAct/BioGRID) [PMID 28514442, 33961781]; YWHAH (IntAct/BioGRID) [PMID 28514442, 33961781]; YWHAQ (IntAct/BioGRID) [PMID 28514442, 33961781]; YWHAZ (BioGRID) [PMID 35271311].